BMP receptor complex
Homo sapiens, Enrichr library Jensen COMPARTMENTS

Set type: proteins located in a subcellular compartment
Resource: http://compartments.jensenlab.org/

Genes (164):
ACAN, ACSL3, ACSL4, ACVR1, ACVR1B, ACVR2A, ACVR2B, ACVRL1, AKAP11, ALK, ALX3, AMHR2, ANGPT1, APLN, ATL1, BABAM2, BAMBI, BGLAP, BMP1, BMP10, BMP15, BMP2, BMP2K, BMP3, BMP4,
BMP5, BMP7, BMP8B, BMPER, BMPR1A, BMPR1B, BMPR2, BRK1, CAV1, CBLN2, CD164, CDCA2, CDKN2D, CHRD, CHRDL1, COL10A1, CTDSP1, CTNNB1, CYP19A1, CYP2J2, DLX3, DLX5, DUSP22, ECSIT, EDN1,
EDNRA, EI24, EIF4EBP2, EIF4EBP3, ELAPOR2, EN1, ENG, EPS15L1, ERFE, FCHO1, FCHO2, FGF18, FGF2, FGF4, FGF8, FKBP1A, FOXE3, FSHB, FSHR, FST, FSTL1, FZD5, GDF10, GDF2, GDF5,
GDF9, GREM1, HAMP, HAS2, HES5, HEY1, HEY2, HJV, HOXD11, HSA-MIR-125A-5P, HSA-MIR-149-5P, HSA-MIR-196A-5P, HSA-MIR-204-5P, HSA-MIR-503-5P, ID1, ID2, ID3, ID4, IHH, ITM2B, KANK4, KCNA5, KRTAP1-1, LHCGR, LMBR1,
LRIG1, LRP6, MARK2, MEIS2, MIR375, MKX, MSX1, MSX2, NEO1, NIPA1, NIPAL4, NOG, NOS3, NTRK3, ODAM, OLIG1, OSR1, PAEP, PHLDB2, PIK3R3, POSTN, PPARG, PPM1A, PPM1H, PRMT3,
PRRX1, RPS21, RUNX2, SACK1G, SAMD1, SCGB1A1, SHH, SLC33A1, SLC6A4, SMAD1, SMAD2, SMAD3, SMAD4, SMAD5, SMAD6, SMAD7, SMAD9, SMOC2, SMURF1, SNW1, SOX9, SP7, SPARC, SPART, SPAST,
SPP1, TBX4, TCF4, TGFB1, TGFB2, TGFBR1, TMPRSS6, TRIB1, VEPH1, WWP1, XIAP, YOD1, ZBTB2, ZMYND11
